DisGeNET Gene-Phenotype Associations
Organism: Homo sapiens
Source: Harmonizome
Gene-phenotype associations sourced from curated repositories, GWAS catalogues, animal models and the scientific literature

## Hyperuricosuria
An abnormally high level of uric acid in the urine. (Human Phenotype Ontology, HP_0003149)
Genes: ALDOB, HPRT1, PRPS1

## Outbursts
Genes: ACHE, MRC1

## Arthrosclerosis
Genes: APOE, CBS, CCL2, NR1H4

## Abiotrophy
Genes: MUTYH

## Kala-Azar
Genes: GSTP1

## Abuse Neglect
Genes: ADH1B

## Paraplegia
Genes: SPG7

## Labial Lentigo
Genes: STK11

## Rhonchi
Genes: GSTP1, IL4

## Hyphema
Bleeding in the anterior chamber of the eye. (Human Phenotype Ontology, HP_0011886)
Genes: ATOH7, COL2A1

## Presyncope
Genes: ADM, AVP, GAL, KCND3, TMEM43

## Choking
Genes: PDGFRB, PLAT, PTGFR, TFPI

## Agoraphobia
A phobic disorder involving the specific anxiety about being in a place or situation where escape is difficult or embarrassing or where help may be unavailable. (Human Disease Ontology, DOID_593)
Genes: FMR1

## Leukodystrophy
A cerebral degeneration characterized by dysfunction of the white matter of the brain. (Human Disease Ontology, DOID_10579)
Genes: EPRS1

## Fragile Teeth
Genes: TNFRSF11A

## Polymyalgia
Genes: CYP19A1

## Selective Mutism
Genes: CNTNAP2, FMR1, FOXP2, KRT7, SCLY, TAL1

## Hyperlysinuria
An increased concentration of lysine in the blood. (Human Phenotype Ontology, HP_0003297)
Genes: AASS, SLC3A1, SLC7A7, SLC7A9

## Mannerism
Genes: CCL11, SLC6A4

## Prominent Nipples
Genes: INSR, RAB3GAP2

## Tenalgia
Genes: FCRL3, FOXP3

## Ketonemia
Genes: F2, GCG, INSR, SLC5A2

## Hyperthreoninuria
An increased concentration of threonine in the urine. (Human Phenotype Ontology, HP_0003296)
Genes: GUCY2D

## Pink Urine
Genes: UROS

## Pleural Rub
Genes: GSTP1, IL4

## Cryptozoospermia
Genes: NR5A1, TDRD9, TEX15

## Valinemia
Genes: BCAT2

## Cicatrix
Genes: ALK, HLA-A, MMP9, SMAD4

## Increased Libido
Genes: POMC

## Tired
Genes: ACHE

